Dermatitis, Exfoliative
Homo sapiens, Harmonizome dataset CTD Gene-Disease Associations

Link: http://ctdbase.org/detail.go?type=disease&acc=MESH:D003873
Set type: disease
Association: gene-disease associations by manual literature curation
Measurement: association by literature curation

Genes (20):
TNF, TP53, SLC22A7, IL6, DDIT3, IL1B, NR3C1, RELA, DNAJA1, UNG, NOS2, BAX, UGT2B17, DUSP1, NAT2, PPP1CB, CYP2D6, IL6R, CDKN1A, CYP3A4
